Set: GOBP_POSITIVE_REGULATION_OF_LIPID_LOCALIZATION
Species: Mus musculus
Database: MSigDB 2026.2.Mm, GO biological process
Description: positive regulation of lipid localization
Exact source: GO:1905954

Members (121):
Abca1 Abca12 Abca13 Abca3 Abca5 Abca7 Abca8a Abca8b Abcb4 Abcg1 Abcg4 Acacb Acsl1 Acsl5 Acsl6 Adipoq Anxa2 Apoa1 Apob Apoe Asxl2 Atp8a1 Atp8a2 Avpr1b Bmp6
C1qtnf1 C3 Cav1 Cd36 Ces1a Ces1e Ces1f Ces1g Commd1 Crh Cyp19a1 Cyp2j5 Cyp4f15 Dab2 Dbi Dennd5b Ecrg4 Edn1 Eepd1 Ehd1 Erfe Fabp3 Fasl Gal Galr1
Ghrl Gpihbp1 Gps2 Hilpda Hrh3 Ikbke Il1a Il1b Ldlrap1 Lipc Lipg Lpcat3 Lpl Lrat Lrp1 Map2k6 Mapk9 Mfn2 Mif Mpo Msr1 Myb Nfkb1 Nkx3-1 Nmb
Nr1h2 Nr1h3 Ntsr1 Nucb2 Oxt P2rx7 P2ry2 Pitpnm2 Pla2g10 Pla2g3 Pla2g4a Pla2g6 Pla2g7 Pla2r1 Plin2 Plin3 Plin5 Pltp Pon1 Pparg Prap1 Prelid1 Ptch1 Ptges Retn
Runx1 Scarb1 Scp2 Sirt1 Spp1 Srebf2 Sstr4 Tac1 Taok3 Tmem135 Tmem30a Tmf1 Tnfrsf11a Tnfsf11 Trem2 Triap1 Vstm2a Washc1 Xrcc4 Zc3h12a Zdhhc8
